negative regulation of platelet aggregation (GO:0090331)
Rattus norvegicus, miEAA, GO Annotations indirect mature

microRNAs (1):
rno-miR-30e-5p
